COA1 (Saccharomyces cerevisiae): relations recorded in curated interaction databases

COA1 interacts with CCR4 (BioGRID) [PMID 29158339]; COA3 (BioGRID) [PMID 20876281, 21470975, 23979592, 27030670]; COX14 (IntAct/BioGRID) [PMID 17882260, 20876281, 23979592, 27030670]; COX15 (BioGRID) [PMID 23979592]; COX5A (BioGRID) [PMID 23979592]; MSS51 (IntAct/BioGRID) [PMID 17882259, 17882260, 20876281, 21470975, 23979592, 27030670]; NAB2 (BioGRID) [PMID 19840948].